GO term: regulation of pH
Species: Dictyostelium discoideum
Database: Gene Ontology annotations
Description: Any process involved in the maintenance of an internal equilibrium of hydrogen ions, thereby modulating the internal pH, within an organism or cell.
Identifier: GO:0006885
Synonyms: hydrogen ion homeostasis
Parent terms: is a monoatomic cation homeostasis; is a biological regulation
Child terms with annotated genes: regulation of intracellular pH (27)
Aspect: biological process
Evidence codes: IEA electronic annotation; IMP mutant phenotype

Genes annotated directly (3):
- DDB_G0281877 (hypothetical protein): involved in, IEA
- nhe1 (Na-H exchanger): involved in, IEA
- rtoA (hypothetical protein): acts upstream of or within, IMP PMID:10747962

Further genes annotated to more specific terms (24):
- abcG18 (ABC transporter G family protein)
- abcG2 (ABC transporter G family protein)
- DDB_G0267948 (hypothetical protein)
- DDB_G0273483 (hypothetical protein)
- DDB_G0273537 (hypothetical protein)
- DDB_G0274331 (vacuolar ATP synthase subunit D)
- DDB_G0274723 (hypothetical protein)
- DDB_G0283355 (hypothetical protein)
- DDB_G0283855 (hypothetical protein)
- DDB_G0288569 (hypothetical protein)
- DDB_G0292878 (hypothetical protein)
- dymA (dynamin like protein)
- lmpA (lysosomal integral membrane glycoprotein)
- lvsB (BEACH domain-containing protein)
- myoB (class I myosin)
- patB (P-type ATPase)
- phg1a (TM9 protein A)
- pip5k3 (1-phosphatidylinositol-3-phosphate 5-kinase)
- racH (Rho GTPase)
- vatB (vacuolar H+ ATPase B subunit)
- vatD-1 (vacuolar ATPase subunit DVA41)
- vatD-2 (vacuolar ATPase subunit DVA41)
- vatH (vacuolar ATP synthase subunit H)
- vatM (vacuolar ATPase transmembrane subunit)
